# amino-acid betaine transmembrane transporter activity

Organism: Mus musculus
Source: Gene Ontology annotations
Aspect: molecular function
Evidence codes: IDA direct assay; IEA electronic annotation; ISO sequence orthology; ISS sequence or structural similarity

Enables the transfer of betaine from one side of a membrane to the other. Betaine is the N-trimethyl derivative of an amino acid.

Genes annotated directly (6):
- Slc22a15 (solute carrier family 22 (organic anion/cation transporter), member 15): enables, IDA PMID:33124720; IEA; ISO
- Slc22a21 (solute carrier family 22 (organic cation transporter), member 21): enables, ISO
- Slc22a4 (solute carrier family 22 (organic cation transporter), member 4): enables, ISS; IEA; ISO
- Slc22a5 (solute carrier family 22 (organic cation transporter), member 5): enables, ISS; ISO
- Slc6a20a (solute carrier family 6 (neurotransmitter transporter), member 20A): enables, ISO
- Slc6a20b (solute carrier family 6 (neurotransmitter transporter), member 20B): enables, ISO

Further genes annotated to more specific terms (1):
- Slc6a12 (solute carrier family 6 (neurotransmitter transporter, betaine/GABA), member 12)

Identifier: GO:0015199
Synonyms: betaine transmembrane transporter activity
Parent terms: is a quaternary ammonium group transmembrane transporter activity; is a modified amino acid transmembrane transporter activity
Child terms with annotated genes: glycine betaine:sodium:chloride symporter activity (1)
